Organism: Homo sapiens
Source: Harmonizome dataset HMDB Metabolites of Enzymes
Set type: metabolite
Association: protein-metabolite associations by manual literature curation
Measurement: association by literature curation

Genes (34):
APOA1, APOA4, APOA5, APOB, APOC3, APOE, CD36, CEL, CES1, CETP, CPT1A, CPT1B, CPT2, DGAT1, DGAT2, LIPA, LIPC, LIPE, LIPF, LIPG, LPL, MGLL, MOGAT1, MOGAT2, MOGAT3,
MTTP, P4HB, PLB1, PNLIP, PNLIPRP1, PNLIPRP2, PNPLA3, PNPLA4, SLC27A1

Set: TG(18:0/16:0/20:3n6)
Link: http://www.hmdb.ca/metabolites/HMDB44737
